GO term: flavin-dependent sulfhydryl oxidase activity
Species: Bos taurus
Database: Gene Ontology annotations
Description: Catalysis of the reaction: [protein]-dithiol + O2 = [protein]-disulfide + H2O2 using FAD as a cofactor, leading to formation of disulfide bridges in proteins.
Identifier: GO:0016971
Synonyms: flavin-linked sulfhydryl oxidase activity
Parent terms: is a protein-disulfide reductase activity; is a thiol oxidase activity
Aspect: molecular function
Evidence codes: IBA biological aspect of ancestor; IEA electronic annotation; ISS sequence or structural similarity

Genes annotated directly (4):
- GFER (growth factor, augmenter of liver regeneration): enables, IEA; IBA
- QSOX1 (quiescin sulfhydryl oxidase 1): enables, IEA
- QSOX2 (quiescin sulfhydryl oxidase 2): enables, IEA; IBA
- ERO1A (endoplasmic reticulum oxidoreductase 1 alpha): enables, ISS; IEA
